# CANR

Organism: Pristionchus pacificus
Source: WormBase anatomy annotations

Process runs along excretory canal, no synapses, essential for survival

Genes expressed here (1):
- Ppa-hsd-2: WBPaper00061385

Identifier: WBbt:0004947
Parent terms: is a CAN
